# NPAS3 (neuronal PAS domain protein 3)

Organism: Homo sapiens
Source: ChEA3, ARCHS4 co-expression library
Content: the 300 genes whose expression follows the factor's most closely across public RNA-seq samples

Co-expressed genes (300):
QKI, DCLK2, PTN, NTRK2, ID4, KIF1B, CTNND2, SOX2, ATP1B2, GPM6B, FABP7, NCAM1, SCRG1, SYT11, SOX9, POU3F3, FZD3, MAP2, RGMA, CSPG5, GRIA1, FGFBP3, PTPRZ1, SLC1A3, NOVA1,
DCLK1, ADGRL3, TUBB2B, RFX4, RUFY3, ABAT, ARNT2, ABI2, CHL1, SEPTIN3, CTNNA2, NTM, GPM6A, BASP1, ARHGAP21, TRIM2, IRX1, SOX1, SCD5, PTPRD, APC, FEZ1, MEGF10, TMEM178B, SPARCL1,
ILDR2, POU3F2, FAM181B, DTNA, AUTS2, LSAMP, TUBA1A, MAGI2, ZBTB20, SEZ6L, NTRK3, JAM2, TRIB2, ATP1A2, EDNRB, ITGB8, FAT3, CDH4, CDH2, SALL3, RND2, PCDH17, CSRNP3, FUT9, STOX2,
SCHIP1, ADGRV1, MARCKS, KIF21A, HEY1, NSG2, TTYH1, PNMA2, PHYHIPL, GNAO1, SDC3, CLASP2, KCNN3, ADGRB3, GAREM2, PMP2, CADM4, KIF5C, POU3F4, GRM3, MYEF2, MAPT, ZIC1, GTF2IP1, PEG10,
MAGED4B, WSCD1, KIAA0408, HSP90AA1, CDO1, NR2F1, CACNG7, DENND2A, SNCAIP, ZNF536, B3GAT1, MAPK10, SHC3, CADM2, XKR4, DPYSL5, CNTFR, ADCY2, PPP2R2B, AQP4, LRRC4C, TNIK, ANK2, PCDHGB6, FXYD6,
CCDC88A, ELAVL3, GAP43, MPDZ, CDH20, ELMOD1, KCNJ10, CADM1, RPL12, DPP6, NRCAM, TCF4, SCN3A, ZNF532, NCAN, DPYSL2, CORO2B, PON2, LIFR, TSPAN11, NRXN1, PCDH8, FMN2, CELF4, HMGCS1,
ENHO, MN1, PAK3, TTC3, PHLPP1, NDFIP1, VANGL2, SLC35F1, PEA15, SHISA3, CXXC4, RNFT2, LGI1, FRRS1L, TRIM67, LRP1B, SRGAP3, EPHB1, ANXA11, NCALD, WDR1, GABBR2, GRIA4, LRIG1, ST8SIA1,
SLC1A2, ADCYAP1R1, FLII, MGAT4C, ATP9A, NREP, LRRC49, CDK5R1, MLC1, KIDINS220, GPR173, SFXN5, FAM171B, STMN4, MAP1B, PTCH1, CRMP1, PLPP3, PFN2, SOX21, SEMA5B, TCEAL7, DRAXIN, EN2, TMOD2,
WASF3, MAGI1, SLITRK2, SCRN1, MYT1L, PBX1, ZDHHC5, GNG2, ACSL6, SLITRK5, GABBR1, AKAP6, CAMTA1, TPM3, DENND5B, NMNAT2, NLGN1, DOCK7, ATCAY, ZBTB8A, AFF2, RPL29, SZRD1, CNR1, LYPD1,
WDR17, TMEM47, ZBTB8B, ZNF462, RYR3, HEPN1, GPRC5B, ZFHX4, DDR1, FAM168A, NFIA, SLC4A8, INTU, PSD2, LRRN3, TMEFF1, ISY1-RAB43, ELAVL2, IGSF11, ZNF713, MAP6, DTX4, ST8SIA2, NRXN2, ANKS1B,
JAKMIP2, BAALC, SALL1, RUNX1T1, SLITRK4, SLIT1, PFN1, CRB1, DPP10, PCDHGC3, CLIP3, MARCKSL1, CRISPLD1, RFX3, NOVA2, OAZ1, ARHGEF9, DPYSL3, TCEAL2, CNPY1, FAXC, KBTBD11, MAPK4, OLIG2, KCNK10,
SPAG9, OPHN1, TLN1, PGM2L1, MYH9, AGAP1, COLGALT2, MT3, SOX6, MOGS, SEPTIN7, HES1, LRRC59, ZNF793, RAB3C, MPPED2, NBEA, CHRNA7, ACBD7, SLCO1C1, LRRC4B, APBA1, GPR37L1, CREB5, BCHE
